MP_DECREASED_CARDIAC_STROKE_VOLUME
Mus musculus, MSigDB 2026.2.Mm, Mammalian Phenotype Ontology

reduction in the volume of blood pushed into the aorta with each beat of the heart

Exact source: MP:0011952

Members (31):
- Lrig3 (leucine-rich repeats and immunoglobulin-like domains 3)
- Des (desmin)
- Cldn12 (claudin 12)
- Tph1 (tryptophan hydroxylase 1)
- Kcng2 (potassium voltage-gated channel, subfamily G, member 2)
- Mgat1 (mannoside acetylglucosaminyltransferase 1)
- Dnase1l2 (deoxyribonuclease 1-like 2)
- Cela2a (chymotrypsin-like elastase family, member 2A)
- Asxl3 (ASXL transcriptional regulator 3)
- Klk1 (kallikrein 1)
- Ecsit (ECSIT signalling integrator)
- Alpk3 (alpha-kinase 3)
- Nkx2-5 (NK2 homeobox 5)
- Zdhhc16 (zinc finger, DHHC domain containing 16)
- Myh6 (myosin, heavy polypeptide 6, cardiac muscle, alpha)
- Synm (synemin, intermediate filament protein)
- Ube3c (ubiquitin protein ligase E3C)
- Mybpc3 (myosin binding protein C, cardiac)
- Dmd (dystrophin, muscular dystrophy)
- Cdk5rap3 (CDK5 regulatory subunit associated protein 3)
- Mdc1 (mediator of DNA damage checkpoint 1)
- 3425401B19Rik (RIKEN cDNA 3425401B19 gene)
- Trp53bp1 (transformation related protein 53 binding protein 1)
- Adamtsl2 (ADAMTS-like 2)
- Gipc1 (GIPC PDZ domain containing family, member 1)
- Nek1 (NIMA (never in mitosis gene a)-related expressed kinase 1)
- Hadha (hydroxyacyl-CoA dehydrogenase trifunctional multienzyme complex subunit alpha)
- Ptpn11 (protein tyrosine phosphatase, non-receptor type 11)
- Rbm20 (RNA binding motif protein 20)
- Ppp1r13l (protein phosphatase 1, regulatory subunit 13 like)
- Fam120b (family with sequence similarity 120, member B)
